# Signaling: calcium: other

Organism: Caenorhabditis elegans
Source: WormCat

Genes (6):
ckk-1 T06D8.9 camt-1 calm-1 E02A10.3 csq-1
